# branching involved in salivary gland morphogenesis

Organism: Homo sapiens
Source: Harmonizome dataset GO Biological Process Annotations
Set type: biological process
Association: gene-biological process associations from curated gene annotations
Measurement: association by literature curation

The process in which the branching structure of the salivary gland is generated and organized. (Gene Ontology, GO_0060445)

Genes (12):
BMP7 DAG1 FGF7 FGF8 FGFR1 FGFR2 IL6 LAMA1 LAMA5 PDGFB SHH TGM2

Link: http://amigo.geneontology.org/amigo/term/GO:0060445
